molybdopterin molybdotransferase activity
Sus scrofa, Gene Ontology annotations

Catalysis of the reaction adenylyl-molybdopterin + molybdate = molybdenum cofactor + AMP.

Identifier: GO:0061599
Parent terms: is a transferase activity
Aspect: molecular function
Evidence codes: IEA electronic annotation

Genes annotated directly (1):
- GPHN (gephyrin): enables, IEA
